# rRNA 3'-end processing

Organism: Gallus gallus
Source: Gene Ontology annotations
Aspect: biological process
Evidence codes: IBA biological aspect of ancestor

Any process involved in forming the mature 3' end of an rRNA molecule.

Genes annotated directly (2):
- REXO1 (RNA exonuclease 1 homolog): involved in, IBA
- REXO5 (RNA exonuclease 5): involved in, IBA

Further genes annotated to more specific terms (9):
EXOSC3, ERI3, RPS21, EXOSC2, ERI2, EXOSC8, EXOSC10, EXOSC1, ERI1

Identifier: GO:0031125
Synonyms: rRNA 3' end processing
Parent terms: is a rRNA processing; is a RNA 3'-end processing
Child terms with annotated genes: endonucleolytic cleavage to generate mature 3'-end of SSU-rRNA from (SSU-rRNA, 5.8S rRNA, LSU-rRNA) (1); exonucleolytic trimming to generate mature 3'-end of 5.8S rRNA from tricistronic rRNA transcript (SSU-rRNA, 5.8S rRNA, LSU-rRNA) (8)
